# morphine catabolic process

Organism: Macaca mulatta
Source: Gene Ontology annotations
Aspect: biological process
Evidence codes: IEA electronic annotation

The chemical reactions and pathways resulting in the breakdown of morphine, 17-methyl-7,8-didehydro-4,5alpha-epoxymorphinan-3,6alpha-diol. Morphine is a highly potent opiate analgesic psychoactive drug obtained form the opium poppy, Papaver somniferum.

Genes annotated directly (1):
- CES2 (carboxylesterase 2): involved in, IEA

Identifier: GO:0071273
Synonyms: morphine breakdown; morphine catabolism; morphine degradation
Parent terms: is a morphine metabolic process; is a isoquinoline alkaloid catabolic process
